Organism: Rattus norvegicus
Source: Alliance of Genome Resources disease annotations
Evidence codes: IEA electronic annotation

Associated genes (1):
- Ferry3 (FERRY endosomal RAB5 effector complex subunit 3): implicated via orthology, IEA based on FERRY3 (Hsa)

Disease: autosomal recessive intellectual developmental disorder 66
An autosomal recessive intellectual developmental disorder that is characterized by delayed speech development, neuropsychiatric symptoms, and relatively normal life span and that has material basis in homozygous mutation in the C12ORF4 gene on chromosome 12p13.
Identifier: DOID:0081227
Synonyms: INTELLECTUAL DISABILITY, AUTOSOMAL RECESSIVE 66; mental retardation, autosomal recessive 66; MRT66
Parent terms: is a autosomal recessive intellectual developmental disorder
